# NEAT1 (nuclear paraspeckle assembly transcript 1)

Organism: Homo sapiens
Source: RegNetwork

Targets (1):
CXCL8
